# primary ciliary dyskinesia 19

Organism: Mus musculus
Source: Rat Genome Database disease ontology annotations
Evidence codes: IAGP association of genotype and phenotype; ISO sequence orthology

A primary ciliary dyskinesia that is characterized by autosomal recessive inheritance with outer and inner dynein arm defect, chronic sinopulmonary infections, asthenospermia, and immotile cilia and has material basis in homozygous mutation in the LRRC6 gene on chromosome 8q24.

Genes annotated directly (1):
- Dnaaf11 (dynein axonemal assembly factor 11): IAGP from MouseDO; ISO from OMIM; ISO from ClinVar PMID:16199547

Identifier: DOID:0110608
Synonyms: CILD19; DNAAF11-RELATED CONDITION; primary ciliary dyskinesia 19 with or without situs inversus
Parent terms: is a primary ciliary dyskinesia
